# mmu-miR-6377

Organism: Mus musculus
Source: DIANA-TarBase v9

Targets supported by HITS-CLIP (6):
- Cdc25a (cell division cycle 25A)
- Nme7 (NME/NM23 family member 7)
- Gigyf1 (GRB10 interacting GYF protein 1)
- Ankib1 (ankyrin repeat and IBR domain containing 1)
- Bpnt2 (3'(2'), 5'-bisphosphate nucleotidase 2)
- Snx18 (sorting nexin 18)
